defense response
Danio rerio, Gene Ontology annotations

Reactions, triggered in response to the presence of a foreign body or the occurrence of an injury, which result in restriction of damage to the organism attacked or prevention/recovery from the infection caused by the attack.

Identifier: GO:0006952
Synonyms: defence response; physiological defense response
Parent terms: is a response to stress
Child terms with annotated genes: behavioral defense response (8); defense response to tumor cell (1); respiratory burst involved in defense response (2); inflammatory response (61); defense response to bacterium (67); defense response to fungus (3); defense response to virus (120); defense response to other organism (169)
Aspect: biological process
Evidence codes: IBA biological aspect of ancestor; IEA electronic annotation

Genes annotated directly (1):
- acod1 (aconitate decarboxylase 1): involved in, IBA; IEA

Genes annotated directly: involved in, IBA (5):
- nox5 (NADPH oxidase, EF-hand calcium binding domain 5)
- stat2 (signal transducer and activator of transcription 2)
- stat4 (signal transducer and activator of transcription 4)
- stat3 (signal transducer and activator of transcription 3 (acute-phase response factor))
- stat1b (signal transducer and activator of transcription 1b)

Genes annotated directly: involved in, IEA (14):
cxcl11.1 cxcl11.3 cxcl11.4 cxcl11.6 cxcl11.7 cxcl11.8 cxcl13 cxcl8a cxcl8b.1 fadd ifnphi1 ifnphi3 ifnu tyrobp

Further genes annotated to more specific terms (284):
abi3a, adam15, adam8b, aep1, agbl5, agr2, ahsga, alox5a, apom, asap1a, asap1b, batf, bpifcl, bspry, btr02, btr04, btr05, btr07, btr09, btr14, btr18, btr22, btr23, btr24, btr25,
btr26, btr30, btr33, c1ql4l, c3a.3, c6.1, c6.2, c9, caiap, caspa, caspb, cbln5, cd180, cd44a, cd44b, cd59a, cdk9, cfb, cftr, cgasa, ch25h, chadla, chga, cntf, colec11,
crp1, crp2, crp3, crp5, crp7, cxcr2, cxcr3.1, cybc1, dapk1, ddx41, dhcr7, dhx15, duox, ecsit, epm2a, fbxo3, fcsk, ftr01, ftr02, ftr03, ftr05, ftr06, ftr07, ftr11, ftr12,
ftr13, ftr14, ftr15, ftr16, ftr20, ftr22, ftr23, ftr24, ftr26, ftr27, ftr29, ftr30, ftr31, ftr33, ftr34, ftr35, ftr36, ftr37, ftr38, ftr41, ftr42, ftr51, ftr55, ftr56, ftr57,
ftr58, ftr59, ftr61, ftr64, ftr65, ftr66, ftr72, ftr73, ftr76, ftr80, ftr81, ftr84, ftr85, ftr87, ftr88, ftr91, ftr93, ftr94, ftr95, gbp3, gbp4, ggt5a, gsdmea, hamp, hist2h2l,
ifit10, ifit11, ifit12, ifit15, ifng1r, il10, il11a, il17a/f1, il17d, il1b, il4r.1, il4r.2, irak1, irak4, ism1, jagn1a, jagn1b, loxl3a, loxl3b, lrrtm4l1, ly96, ly97.2, lygl2, map3k5, marco,
mavs, meltf, mpeg1.2, mpeg1.3, mpx, mtor, mxa, mxb, mxc, mxd, mxe, mxf, mxg, myd88, nedd8, ninj1, nkl.1, nkl.3, nlrb5, nlrp3, nlrp3l, nod1, npc2.1, npsn, nrros,
nsmaf, ntrk1, optn, otud6b, oxt, oxtra, oxtrb, pglyrp6, pla2g4aa, ppp1r11, prf1.5, prf1.7, prmt2, ptger3, ptpn6, ptx3a, ptx3b, pycard, rab14l, rbm47, rela, rnasel3, rnaset2, rnf135, rnf185,
rnf213a, rsad2, saa, samhd1a, septin15, septin6, septin7b, serinc5, sgk1, sgsh, shfl, shrprbck1r, si:ch1073-406l10.2, si:ch1073-75o15.3, si:ch211-112c15.8, si:ch211-114c12.5, si:ch211-175l6.2, si:ch211-180a12.2, si:ch211-216p19.6, si:ch211-247l8.10, si:ch211-66k16.27, si:ch73-226l13.2, si:ch73-236c18.8, si:ch73-236c18.9, si:ch73-364h19.2,
si:dkey-10c21.1, si:dkey-183c6.9, si:dkey-18p12.4, si:dkey-219e21.2, si:dkey-219e21.4, si:dkey-22f5.9, si:dkey-29p10.4, si:dkey-46i9.6, siral1, sirt7, spi1b, stat6, sting1, tanc2b, tfa, tlr2, tlr21, tlr4al, tlr4ba, tlr4bb, tlr8b, tlr9, tmsb, tnfb, traf3ip2a,
traf3ip2b, traf3ip2l, traf6, trim107, trim25l, trim33l, trim35-10, trim35-13, trim35-14, trim35-21, trim35-22, trim35-23, trim35-25, trim35-33, trim35-34, trim35-4, trim35-40, trim35-44, trim35-45, trim54, trim62.1, trim65, trim8a, uhrf1, utp25,
wfdc2, zdhhc1, zdhhc11, zgc:153759, zgc:153935, zgc:173581, znf365, znf536, zranb2
